Curated Gene Ontology annotations of one organism
Evidence codes: ISS sequence or structural similarity

plasma membrane (cellular component, GO:0005886)
- PIP1-2 (Aquaporin PIP1-2): located in, ISS

Organism: Musa acuminata subsp. malaccensis
